Organism: Homo sapiens
Source: Harmonizome dataset Pathway Commons Protein-Protein Interactions
Set type: interacting protein
Association: protein-protein associations from low-throughput or high-throughput protein-protein interaction data
Measurement: association by data aggregation

Genes (112):
TMEM252 WDR5 RPL30 VCY MAP2 SART3 ZNF239 DUX3 CCNG1 RPS28 ANAPC15 DEXI CCNB3 SLAIN2 FOS IFRD2 UBE2S PDAP1 SRSF5 MSL3 DNAJC8 TULP3 IPPK TBC1D22B TNNT3
RPL29 HMGN3 TNNT1 EBAG9 FGF12 CLIP1 OTUD6B SERTAD1 MAPKAPK5 INTS3 ELOF1 DRAP1 NR4A1 KLF3 RABEPK VRK1 PEG10 EHHADH TTLL7 PIN4 SPRR4 KIF1B HMGB2 CMYA5 SPC24
SRP19 PPARG ASXL1 POLB GARIN6 TRIM44 C8orf33 UBD SPACA9 MYH3 RPL22 NOC2L SPANXN4 AMMECR1L GCC1 EIF1AY PRR15 UBC TERF1 RAD51AP1 KANSL2 NOPCHAP1 PDE4DIP PPP2R3B HYCC2
C1orf35 TTN PSMD4 CSNK2A2 RPL23A NOP16 DCAF6 HRAS NCBP3 NOL7 CDK5RAP2 RPL39L EPB41L4A GLIPR2 DDX55 SRSF9 DST AURKA MAPKAPK3 CALU CNOT8 PCLO CTTN CCDC28A DYNC1I1
SUPT16H TAF1 SON DENND6B APP DES CYREN TMA7 KDM4D TPM1 MAP7D1 MYBPC1

Gene list: CLIP4
CAP-GLY domain containing linker protein family, member 4.  (NCBI Entrez Gene Database, 79745)
Link: http://www.ncbi.nlm.nih.gov/gene/79745
